# ZNF565 (zinc finger protein 565)

Organism: Homo sapiens
Source: ChEA3 tissue library, skin
Content: genes co-expressed with the factor in samples of this tissue

Co-expressed genes (300):
LSP1P3, RP1-161C16.1, RP11-119F7.3, AC013467.1, RPS3AP53, RP11-613H2.3, AC092718.1, RP11-589B3.7, RP11-959F10.4, RPL6P9, CTC-512J12.6, RBM17P3, RP11-40F6.1, GNG8, RP4-800G7.3, RP11-5A11.1, RP11-267M23.7, MAPRE1P3, TRMO, RP11-849F2.7, RPS27P5, AC007389.1, RP11-807C20.2, RP11-753E22.3, PRSS3P1,
TXNP7, RPS17P15, RP11-8L18.3, FABP5P15, RPL29P24, PRELID3BP4, TPMTP3, TUBBP8, AC018735.1, HIGD1AP16, RPL7AP71, AC003005.4, POU2AF3, RP11-512M8.5, RP11-9E13.4, SMUG1P1, CTD-2571L23.9, TCEA1P4, ENO1P4, AC090804.1, AC090453.1, RP11-299A16.1, ADPRM, CCNB1IP1P1, RP11-114F3.5,
RP3-366N23.4, RP11-316M21.9, RP11-434J24.2, RP11-160A9.3, NBR2, CTD-2555K7.1, SLC25A6P3, MTCYBP28, RP11-168A11.4, BMS1P11, PPIAP11, HNRNPA1P53, RTN4IP1, RP11-517P14.7, TSPAN16, RPL23AP25, GUSBP8, RPL21P11, CYCSP5, CDC23, HNRNPA1P2, GS1-531I17.2, GVINP2, SELENOWP1, SNRPD2P2,
CTC-326K19.6, RP11-385J1.3, RP11-554D15.2, CTD-2313N18.7, MRPL45, RP1-13D10.5, THAP5P1, RP11-33I11.3, C10orf105, KPNA6, ATP5MGP3, ARMH1, PTP4A2P1, AC005517.3, MPP1, FER1L6, RPS3AP41, RPL36P4, RBM22P3, DYNLT3, RP11-417L14.1, RP11-305F5.2, AL031664.1, RP11-417D4.1, UBA52P5,
DNAJA1P5, CXorf58, ZNF487, PCED1CP, KRTAP5-7, DAMA-236L13.20, SNX19P2, TPTE2P5, ZSCAN16, HS3ST5, CTD-2530H12.5, CTB-158E9.2, CUTC, PAAF1, HAPLN4, TNK1, AC092642.1, KMT5AP1, TMEM179B, ANXA2R, RIBC1, ZNF23, S100A11P2, GLOD4, ZSCAN12,
ECI2, RPL32P34, RP11-293D9.2, RP11-537I16.2, MPPE1, HIGD1AP17, RPL15P20, RABEPK, RP11-301G23.1, RP11-467L13.4, RPL12P8, ZNF596, DAQB-331I12.15, P2RX6P, EEF1A1P21, AC097711.1, SNRPCP3, RP11-420A21.1, HOXC9, CCDC134, RP11-330C7.3, AC108463.2, NOC2LP2, PMS2P3, XRCC6P2,
STYXL1, RPL30P1, NCAPD2P1, AC009263.2, RP11-451F20.1, CCL7, ZNF530, KATNA1, CIDECP1, RNLS, ELMO2P1, RP4-633I8.3, OSTCP4, RP11-562I5.2, MIF4GD, RPL7P60, RPL7AP58, POLD2P1, FAM218A, NYX, PHB1P8, RP11-849H4.2, RP11-5P22.1, STRADBP1, CALM2P1,
SF3A3, RSL24D1P11, RPL21P50, ABCF2, APOO, SMARCE1P3, PEX19, ABHD15, SDF2, KRT18P6, CTD-2331H12.8, OR9Q1, ELOA, RP11-401N16.2, ZDHHC2, RP11-1267H10.2, ZNF416, ANAPC7, RP11-403I13.10, ATP5PBP5, AMZ2P1, HSPE1-MOB4, DNAJA1, RP4-593M8.1, RPL17P2,
PRSS1, RTCB, SUCLG1, PFN1P9, RPL7P8, RP11-300I6.5, VN1R83P, DNAJC19P1, RPL15P1, KHDC1, GAD1, MRM2, TACR2, RP11-364P2.2, RP11-488L18.1, ANKRD54, SCDP1, RP1-95L4.4, SFT2D1, AC002069.5, HNRNPA3P8, HNRNPA1P57, RP11-170M17.2, RPL39P18, SLC25A41,
IFT38, RP11-277I20.2, PNKD, VDAC3, CBX5P1, FCF1P7, ANKRD13C-DT, IFNE, EEF1B2P4, RP11-624D20.1, SNAPC5, ARL6IP1P3, RPL7L1P1, YWHAZP6, RP11-510I6.3, RP11-61N20.3, KIF9, PSMB5, HSPD1P16, RP11-439L8.2, DADB-127H9.10, RNF34, RP11-574M7.2, PROC, HSPD1P1,
CLRN1, AC091654.7, MRPL32, RPSAP66, SNX19P3, RP11-678G14.5, PRAMEF1, PSAT1P3, HIGD1AP3, SCNM1, GLIPR1L1, GLRXP1, ELOCP2, RPSAP19, RP11-478B9.3, ZNF540, NSMCE1, ERICH6B, TRIM26, CETN2, RPL3P1, PAICSP6, RP11-701I24.1, RP11-216N21.2, RPL23AP77,
RP11-344N17.12, RPS10P14, PIGBOS1, EIF4EP1, HSPB2-C11orf52, BATF2, RPS3AP26, RP11-545M17.2, PSME1, RP11-722G7.1, AC007312.3, METTL13, TLCD5, C10orf55, DDX3P3, ASCC1, APOBEC3F, RPL32P9, CTD-2186M15.1, MTHFS, RET, AC073465.1, ACVR1, MTND1P22, ATRAID
